Set: GOMF_OXIDATIVE_RNA_DEMETHYLASE_ACTIVITY
Species: Mus musculus
Database: MSigDB 2026.2.Mm, GO molecular function
Description: oxidative RNA demethylase activity
Exact source: GO:0035515

Members (8):
- Alkbh1 (alkB homolog 1, histone H2A dioxygenase)
- Alkbh3 (alkB homolog 3, alpha-ketoglutarate-dependent dioxygenase)
- Alkbh5 (alkB homolog 5, RNA demethylase)
- Alkbh7 (alkB homolog 7)
- Fto (FTO alpha-ketoglutarate dependent dioxygenase)
- Jmjd6 (jumonji domain containing 6)
- Mettl3 (methyltransferase 3, N6-adenosine-methyltransferase complex catalytic subunit)
- Mettl4 (methyltransferase 4, N6-adenosine)
